Organism: Danio rerio
Source: Gene Ontology annotations
Aspect: biological process
Evidence codes: IMP mutant phenotype

Genes annotated directly (2):
- lepr (leptin receptor): acts upstream of or within, IMP PMID:35139421
- lhb (luteinizing hormone subunit beta): acts upstream of or within, IMP PMID:25238195; IMP PMID:25396299

GO term: ovulation
The release of a mature ovum/oocyte from an ovary.
Identifier: GO:0030728
Parent terms: is a multicellular organismal reproductive process; part of female gamete generation
